Gene set: mmu-miR-434-5p
Species: Mus musculus
Database: Enrichr library TargetScan microRNA 2017
Set type: predicted targets of a microRNA
Resource: http://www.targetscan.org/

Genes (319):
Aar2 Abat Abca5 Abcb10 Abcc5 Abhd2 Acsl1 Adam19 Adat2 Adgrg1 Adgrl4 Adprhl1 Adrb3 Agap1 Aggf1 Ahcyl2 Aifm2 Angptl2 Ankrd12 Antxr2 Ap3m2 Aqp4 Arhgap18 Arhgef9 Arl4d
Arl6ip5 Asap2 Asns Atp2b1 Atp2b2 Atp5if1 Atp7a Atxn1 Atxn10 B3glct Batf Bcl2 Bcl6 Bmp3 Bnip2 Bptf C11ORF24 C1ORF116 C1ORF21 C6ORF89 Cables1 Cacna1e Cacna2d2 Cadm1 CASC10
Cask Ccnd2 Ccnj Cd200 Cdh4 Cdk19 Cds1 Cds2 Cggbp1 Chst11 Clock Cntn3 Cp Cpm Creb1 Creb3l2 Creb5 Creg1 Csnk1g3 Ctif Dab2 Dab2ip Dbx2 Dclk1 Ddb1
Ddhd1 Dgke Dlg3 Dok6 Dpysl3 Dtwd1 Dusp4 Eeig2 Eif3j1 Eif5b Elf3 Elk4 Eml1 Enpp4 Entpd3 Entpd7 Epha7 Erg Ermn Esr1 Esrp1 Etaa1 Etfrf1 Exph5 Faf2
Fam168a Fastkd2 Faxc Fbn1 Fbrsl1 Fbxl19 Fbxo24 Foxk1 Gas7 Gdf6 Gigyf1 Gng12 Gnpda1 Golim4 Gpr82 Gsc Gtf2e2 Gtf2f1 Gucy1a1 Habp4 Has2 Hdac4 Hif1an Hook3 Hoxa3
Hoxa9 Hoxb9 Htr1f Igsf9b Il16 Il1r1 Il33 Ing5 Insm2 Irak2 Irak3 Itpk1 Jarid2 Kbtbd13 Kcnj2 KIAA1522 KRTAP4-5 Lhx5 Lin28a LINC00598 Lmln Lpp Lrat Lrp3 Lrp6
Lrrc3 Lrrc40 Lrrfip1 Lrrtm3 Mafk Mapk1ip1l Marveld1 Mbtps1 Mchr1 Mctp1 Mdm4 Megf8 Megf9 Mettl16 Mid1 Mobp Mtmr10 Mxi1 Mycbp Myo16 Mypop Myzap Ncaph Nfib Nfya
Nin Nktr Nkx2-2 Nmnat3 Npat Nptx1 Nrg1 Nt5dc3 Nynrin Oas2 Ola1 Id3 Ostm1 Otud3 Otulin Pacs2 Pacsin3 Paip2b Pank1 Pag1 Paqr3 Parp8 Pax5 Pcolce2 Pdk4
Pdpr Pdyn Peg3 Peli2 Pgap1 Pheta1 Phlda1 Phtf1 Phyhipl Pip4k2b Pitx1 Plxdc1 Plxna2 Pold3 Polr2m Ppara Ppfibp2 Ppie Ppm1a Ppp6r3 Pptc7 Prdm6 Prelid2 Prelp Prickle2
Prkca Prrg4 Psd2 Psd3 Pstpip2 Ranbp17 Rbfox2 Rhob Rnd2 Rnf222 Robo2 Rtca Rtl3 Samd4 Samd5 Sart3 Scarb2 Sepsecs Septin8 Setd3 Sh3pxd2a Slc24a4 Slc29a1 Slc2a12 Slc30a7
Slc44a2 Slc5a2 Slc7a1 Slc9a2 SLCO1A2 Smg7 SMIM21 Smoc1 Sncaip Snx29 Sobp Spcs1 Srsf3 Stat3 Stk11 Stxbp4 Stxbp5 Syt6 Szrd1 Taf8 Tdrd9 Tenm4 Tent5b Tet3 Tfap2b
Tlr5 Tmcc1 Tmem140 Tmem151b Tmem156 Tmem185a Tmem51 Tmem64 Tmem79 Tmem97 Tmem98 Tmpo Tmprss5 Tnfaip8 TPD52L3 Trappc6b Trdmt1 Trerf1 Trim39 Trpm3 Trps1 Ttc33 Twsg1 Uck2 Uggt1
Urb1 Utp6 Wnt4 Xylt2 Yaf2 Ywhab Zbtb8b Zc3h8 Zcchc14 Zfp280d Zfp507 Zfp516 Zfp532 Zfp652 Zfp664 Zmat3 ZNF197 ZNF780B Zswim7
